# HeadandNeck_Bredel06_329genes

Organism: Homo sapiens
Source: GeneSigDB
Tissue: Head and Neck Cancer
Study organism: Human
Platform: Custom cDNA Array
Source paper: PMID 16365179, TableA21

Table A2. Resistance signature of 329 transcripts  identified by SAM (q  0.005)  log2 expression values are parentally transformed

Genes (210):
LPAR1, ZNF655, INHBA, PRSS12, ABCG5, CACNA1H, SLPI, SGMS2, PGM2, FANCC, CDH13, LMAN1L, CYP1B1, NFIX, NKD2, GPRIN1, TDRP, MASP1, WASF2, XIST, EIF4A2, GLRB, STXBP6, TULP3, LAMA4,
SCAMP5, PDE5A, RND3, SPATA12, CDKN1C, STRA6, LRRC61, DHRS3, GPRC5B, EHF, GREM2, PRKAA2, CPZ, PRR5, MGST2, AC005083.1, WFDC1, MLPH, CXCL2, PSD3, TBX3, SEMA3A, IFIT1, ZNF285, AKR1C1,
SMAP2, DHX37, PRRX2, SLC22A5, EDNRA, FST, HECTD4, SQLE, ZC3H13, COL1A1, AGR3, SF1, CD53, MT1X, VCAM1, ADPRM, IPO4, SPEN, MGMT, XYLT1, ANKRD1, FOXF2, IER3, PIK3C3, ARF1,
PHLDA1, PCDHB15, FAABTP, FKBP5, CERS6, IGF2, IL1R1, TRIM50, CLIP1, ANK2, C19orf33, TFPI2, NIN, MPST, COL8A1, CCN4, GPAT3, ABCC2, KCNJ5-AS1, EXTL1, DYRK1B, TMEM158, ITGB8, LDB2, LCP1,
SNCG, SHISAL1, CHD2, CSGALNACT1, ST3GAL1, IL6, GABRA2, TAGLN, RHOBTB3, DNA2, RGCC, MECOM, VAMP4, TNC, TNFAIP6, B3GLCT, LMTK2, HHAT, SLC14A1, CIMIP6, TP53I11, NR2F1, SOD2, NPL, STC1,
FBXO32, CD34, MSX2, QPCT, FAM89A, GALNT15, GFOD3P, VLDLR, AC010441.1, SLC15A2, IQCK, STC2, CCL8, KCNMB4, APC, DIP2C, LINS1, TENT5C, PLAC8, DEF6, PHC2, MT1E, TCIM, SUSD4, PIM3,
ZC3H12A, LIF, SERPINB1, GOLGA8A, ETV1, RBM19, CCL2, SYNPO2, CSF2, PAPPA, POLG2, FMO5, POPDC3, S1PR3, SDC1, RAB27B, DMRTC2, NBL1, SPARC, CSRP3, GARNL3, KYNU, RGP1, TMPRSS15, SCN8A,
PLEKHG5, NOTCH2NLA, FAM120B, BMP5, ZNF638, MEG3, RUMY1, KCNAB2, KRT8, CD44, OTP, TNFRSF19, EP400P1, TFDP1, NPTX1, HSPB6, WRAP53, NFIB, SLC25A45, CCND1, P3H3, KCNK3, B4GALNT4, GPC5, PITPNC1,
IGFBP5, TNFAIP3, MT1F, TPD52L1, NFAT5, RPL37, TCN1, CXCL1, LDAF1, SOX17
